# SIM2 (SIM bHLH transcription factor 2)

Organism: Homo sapiens
Source: ChEA3 tissue library, pancreas
Content: genes co-expressed with the factor in samples of this tissue

Co-expressed genes (300):
SPDYE3, PROSER3, ZNF707, IRF3, RDH13, KLHDC4, TMEM44, ANKMY1, TRIM11, KCNK6, NFATC2IP, JRK, CCHCR1, SLC12A9, MLKL, FBXL18, PRKD2, RHBDF2, SYMPK, DBF4B, DHX34, HSH2D, TONSL, RRN3P3, MSH5,
ARRDC1, MTG2, TMEM120B, DENND3, QPCTL, TRIP10, CLCN2, TSLIG3C, PTK6, RARG, MRI1, GATD1, LY6G5B, LIME1, SAMD10, MYO19, DTX2P1, GRK2, LBHD1, UNKL, UCKL1, EMC3-AS1, BRAT1, KRI1, ZNF526,
IGHMBP2, KMT2B, C1orf159, SLC27A1, SMG9, SH2D3A, TRIM7, SCART1, POLR1G, CCDC142, RP11-252A24.2, PNKP, ALDH16A1, ZNF500, SLC8B1, DGKA, FHOD1, GTPBP3, GDPD3, AC093838.4, EEF2K, ARHGEF1, HCAR1, SLC26A6, POLM,
UNC13D, PPP1R13L, CLN3, RTEL1, ZBTB12BP, NUP62, TRMT1, NFKBID, CENPT, SIRT7, RP11-274B21.3, MEF2B, SPDYE10, FBXL6, DNASE1, LASP1NB, ANKRD13D, MIGA2, GSDMB, AC145212.2, EML3, GTF2IRD1, ATAD3B, KCNN4, ZMIZ2,
ANAPC2, BRF1, SDHAP1, NDUFV1, KMT5C, PLA2G4B, APBA3, ARHGAP27, NOXA1, TMEM86B, STAG3L3, ZNF341, MTA1, AGAP4, PHKG2, CCDC61, EPS8L1, PGAM1P7, XRCC3, HGS, RRP1, ZNF276, SLC29A2, SPATA20, TMCO6,
TRIM65, CEP131, GLI4, AP5Z1, EHMT1, ATP2A1, ARFRP1, TRMT61A, WDR90, EHMT2, TAFAZZIN, FAM157A, CTB-75G16.1, PRMT7, MC1R, LTB4R, FAM86DP, TRPV1, TRPM4, RABEP2, DTX2, KAT2A, CLASRP, AC009237.8, ANKS3,
DGLUCY, DUS1L, CAPN10, TRAF2, PUS1, MROH3P, SAP25, RTEL1-TNFRSF6B, ATG4B, FBXO46, OGFR, PRICKLE3, IQANK1, INF2, FAAP100, D2HGDH, RECQL5, PIF1, XYLT2, AC141586.5, LCAT, CBLC, RNF207, RSKR, LPAR2,
EGFL8, NEK8, GGA1, DCAF15, GIPC1, TRIM56, BICRA, INSL3, FBF1, ARFGAP1, AGAP9, ACBD4, AC026248.1, TCIRG1, TEDC1, TNK2, BAIAP2, SPIRE2, TUBA3D, TLCD2, PLCB3, ENGASE, HDAC10, INTS11, PABPC1L,
MST1R, MUTYH, ZMYND15, ZNF789, TOP6BL, LAT, HELZ2, ANO8, DDX51, AFG3L1P, ZNF169, ZNF335, MYO18A, TRIM41, GTF2IP20, DHRS1, FBXL8, FER1L4, SLC4A11, AC004951.5, MEAK7, TMC6, PPP1R16A, DDX11, FCSK,
ARAP3, NAPRT, STAG3L2, CIAO3, CDC37, PIDD1, PDLIM7, TRADD, STK25, FAM156B, RHPN1, ABCC10, IVD, TNFRSF25, EHBP1L1, POLR2J2, ZNF233, NUTM2G, MICALL2, SLC23A3, CCDC57, RILPL1, SSH3, VPS9D1, PLEKHM1P1,
EXD3, YJEFN3, CACTIN, AGER, UBALD1, GFUS, PLPP2, BDH1, CARS2, PML, ABCB9, ZGPAT, GSDMD, CDK18, TRABD, KLK4, UPK3BL1, RCCD1, ANKRD11, LIPE, SPDYE16, CABP4, MIIP, ADCK5, KCNJ14,
MROH1, FCHSD1, GRIN2D, CDH24, RNF31, NECAB3, SPDYE1, ATF6B, PMS2P3, STK11, NPIPB5, DIP2A, TMEM106A, PNPLA2, DHODH, RAD51D, ERN2, GNB1L, CROCCP3, PARP3, BRD9, RP4-583P15.15, QTGAL, STAG3L1, ADGRB1
